intracellular transport: abnormal
Candida albicans SC5314, Candida Genome Database phenotype annotations

Transport of substances within cells.

Genes whose perturbation gives this phenotype (1):
- SIP3: null, homozygous diploid, classical genetics, reduced levels of ergosterol at the PM PMID:38995235
